Organism: Saccharomyces cerevisiae S288C
Source: Saccharomyces Genome Database phenotype annotations

Genes whose perturbation gives this phenotype (2):
- MET2 (homoserine O-acetyltransferase): null, classical genetics PMID:4364332
- MET17 (bifunctional cysteine synthase/O-acetylhomoserine aminocarboxypropyltransferase MET17): null, classical genetics PMID:4364332

Phenotype: metal resistance: increased (methylmercury(1+))
Parent terms: is a metal resistance: increased
